Relations of Homo sapiens ETF1 in curated interaction databases, through Pathway Commons

ETF1 interacts with AATK (IntAct/BioGRID) [PMID 35384245]; ABCE1 (BioGRID) [PMID 25659154]; ACOT7 (BioGRID) [PMID 35008187]; ACTL6A (BioGRID) [PMID 26186194]; AGR2 (BioGRID) [PMID 30575818]; ALB (IntAct/BioGRID) [PMID 15174051]; ARID1A (IntAct/BioGRID) [PMID 34591612]; ARIH1 (BioGRID) [PMID 27565346]; AXL (IntAct/BioGRID) [PMID 35384245]; BAG6 (IntAct/BioGRID) [PMID 26496610]; BCAR1 (IntAct) [PMID 28007913]; BCL6 (BioGRID) [PMID 35008187]; BIRC3 (BioGRID) [PMID 30948266]; BRD4 (BioGRID) [PMID 32416067]; BZW1 (BioGRID) [PMID 26344197]; CCND2 (BioGRID) [PMID 27371349]; CD274 (BioGRID) [PMID 32941674]; CDC42 (BioGRID) [PMID 31871319]; CDC5L (IntAct) [PMID 20467437]; CEP43 (IntAct/BioGRID) [PMID 26496610]; CFTR (IntAct) [PMID 36012204]; COPS5 (BioGRID) [PMID 31950832]; CORO1B (BioGRID) [PMID 22863883]; CORO1C (BioGRID) [PMID 22863883, 26344197]; CSNK1A1 (IntAct) [PMID 12062430].
ETF1 interacts with CYP1A1 (IntAct/BioGRID) [PMID 26186194, 28514442, 33961781]; DCAF15 (BioGRID) [PMID 31452512]; DLD (IntAct/BioGRID) [PMID 29128334]; DNAJB1 (BioGRID) [PMID 26344197]; DNAJB4 (BioGRID) [PMID 26344197]; DNAJB6 (BioGRID) [PMID 33961781]; EFTUD2 (BioGRID) [PMID 28515276, 35271311]; EGFR (BioGRID) [PMID 24797263]; EIF2S1 (BioGRID) [PMID 26344197]; EIF2S2 (BioGRID) [PMID 26344197]; ESR2 (BioGRID) [PMID 29509190]; FGB (IntAct/BioGRID) [PMID 28514442, 33961781]; FGFR3 (IntAct/BioGRID) [PMID 35384245]; FHIP2B (IntAct) [PMID 34882091]; FKBPL (IntAct) [PMID 25036637]; FLT1 (IntAct/BioGRID) [PMID 35384245]; FLT3 (IntAct/BioGRID) [PMID 35384245]; FSD1 (BioGRID) [PMID 26186194]; G3BP1 (BioGRID) [PMID 26777405]; GEMIN5 (IntAct/BioGRID) [PMID 26496610]; GSPT1 (IntAct/BioGRID/HPRD) [PMID 9712840, 9928949, 18256688, 23091004, 24335085, 29395067 and 2 more]; GSPT2 (IntAct/BioGRID/HPRD) [PMID 9712840, 18447585, 28514442, 29395067, 33961781]; GTF2E2 (IntAct/BioGRID) [PMID 28514442, 33961781]; HDAC4 (BioGRID) [PMID 27684187]; HECW2 (BioGRID) [PMID 24163370].
ETF1 interacts with HMGA2 (BioGRID) [PMID 35831314]; HOXC5 (BioGRID) [PMID 33961781]; HSPA8 (BioGRID) [PMID 32687490]; HYOU1 (BioGRID) [PMID 26344197]; IKBKE (IntAct) [PMID 17353931]; ITFG1 (BioGRID) [PMID 25437307]; JUN (IntAct) [PMID 25609649]; KEAP1 (IntAct/BioGRID/HPRD) [PMID 16189514, 19615732, 25416956, 29395067, 32296183]; KPNB1 (IntAct/BioGRID) [PMID 26496610]; LARS1 (BioGRID) [PMID 26344197]; LIG4 (BioGRID) [PMID 22990118]; LMTK3 (IntAct/BioGRID) [PMID 35384245]; LRRK2 (IntAct) [PMID 31046837]; MAPT (IntAct) [PMID 26269332]; MAX (BIND) [PMID 12808131]; MBD5 (IntAct/BioGRID) [PMID 26186194, 28514442]; METTL14 (BioGRID) [PMID 36597993]; MLF1 (IntAct) [PMID 25036637]; MLF2 (IntAct) [PMID 25036637]; MRPS11 (IntAct/BioGRID) [PMID 28514442]; MYC (BIND/BioGRID) [PMID 12808131, 36424410]; NAA40 (BioGRID) [PMID 33916271]; NCKAP1 (BioGRID) [PMID 26344197]; NDN (IntAct/BioGRID) [PMID 32529326]; NR2C2 (BioGRID) [PMID 30463901].
ETF1 interacts with NTRK3 (IntAct/BioGRID) [PMID 35384245]; NUDC (BioGRID) [PMID 22863883]; OGT (BioGRID) [PMID 32994395]; OTULIN (BioGRID) [PMID 36398858]; PABPC1 (IntAct/BioGRID) [PMID 18056425, 26496610]; PDCD4 (BioGRID) [PMID 26344197]; PGAM5 (BioGRID) [PMID 29395067]; PLEKHA4 (BioGRID) [PMID 31091453]; PPP2CA (BioGRID/HPRD) [PMID 9003791]; PRKCB (IntAct/BioGRID) [PMID 31980649]; PRKN (BioGRID) [PMID 35256949, 35509820]; PSMA1 (BioGRID) [PMID 26344197]; PSMD2 (IntAct) [PMID 25036637]; PTGES3 (BioGRID) [PMID 35831314]; RAB34 (IntAct/BioGRID) [PMID 30021884]; RAC1 (BioGRID) [PMID 31871319]; RAC2 (BioGRID) [PMID 31871319]; RBM8A (IntAct) [PMID 19417104]; RHOA (BioGRID) [PMID 31871319]; RHOBTB1 (BioGRID) [PMID 31871319]; RHOBTB2 (BioGRID) [PMID 31871319]; RHOD (BioGRID) [PMID 31871319]; RHOF (BioGRID) [PMID 31871319]; RHOH (BioGRID) [PMID 31871319]; RHOJ (BioGRID) [PMID 31871319].
ETF1 interacts with RHOU (BioGRID) [PMID 31871319]; RHOV (BioGRID) [PMID 31871319]; RND2 (BioGRID) [PMID 31871319]; RND3 (BioGRID) [PMID 31871319]; RNF26 (IntAct/BioGRID) [PMID 26186194, 28514442]; RNF5 (BioGRID) [PMID 32614325]; RPL35A (BioGRID) [PMID 33961781]; RPS7 (BioGRID) [PMID 26344197]; RTF1 (BioGRID) [PMID 22863883]; SAR1B (BioGRID) [PMID 35271311]; SGTB (IntAct/BioGRID) [PMID 26496610]; SLC38A7 (IntAct/BioGRID) [PMID 28514442, 33961781]; SMG1 (IntAct) [PMID 16452507]; SNRNP27 (IntAct/BioGRID) [PMID 28514442, 33961781]; SNW1 (IntAct) [PMID 20467437]; SNX27 (BioGRID) [PMID 34315543]; STIP1 (BioGRID) [PMID 33239621]; SYAP1 (BioGRID) [PMID 26344197]; TAF1 (BIND) [PMID 12808131]; TIPARP (BioGRID) [PMID 35439318]; TRAF6 (IntAct) [PMID 17353931]; TRIM67 (BioGRID) [PMID 36215168]; TRMT10C (IntAct) [PMID 18984158]; TSN (BioGRID) [PMID 22863883]; U2SURP (BioGRID) [PMID 35271311].
ETF1 interacts with UBE3A (BioGRID) [PMID 29511261]; UPF1 (IntAct/BioGRID) [PMID 18256688, 35831314]; USP47 (IntAct/BioGRID) [PMID 28514442, 33961781]; VCAM1 (IntAct) [PMID 22623428]; VPS26A (BioGRID) [PMID 22863883]; XPO1 (BioGRID) [PMID 26673895]; ZDHHC18 (BioGRID) [PMID 30658672]; ZDHHC23 (BioGRID) [PMID 30658672]; ZPR1 (BioGRID) [PMID 26344197]; ZRANB1 (BioGRID) [PMID 35944360].
ETF1 is in a complex with GSPT1 (IntAct/CORUM) [PMID 14681455, 16452507, 16914449, 19417105, 19906736, 24335085]; SMG1 (CORUM) [PMID 16452507]; UPF1 (CORUM) [PMID 16452507].